Organism: Homo sapiens
Source: Human Phenotype Ontology gene annotations

Genes with this phenotype in their diseases (69):
- MBTPS2 (membrane bound transcription factor peptidase, site 2): Ichthyosis follicularis-alopecia-photophobia syndrome (ORPHA:2273, very frequent)
- NLRP3 (NLR family pyrin domain containing 3): CINCA syndrome (ORPHA:1451, very frequent)
- IL17RA (interleukin 17 receptor A): Chronic mucocutaneous candidiasis (ORPHA:1334, frequent)
- SUFU (SUFU negative regulator of hedgehog signaling): basal cell nevus syndrome 2 (OMIM:620343, 2/2)
- TGM5 (transglutaminase 5): Acral peeling skin syndrome (ORPHA:263534, occasional)
- LPIN2 (lipin 2): Majeed syndrome (ORPHA:77297, very frequent)
- ELOVL4 (ELOVL fatty acid elongase 4): Spinocerebellar ataxia type 34 (ORPHA:1955, very frequent)
- CYLD (CYLD lysine 63 deubiquitinase): Familial multiple trichoepithelioma (ORPHA:867, very frequent)
- PEPD (peptidase D): Prolidase deficiency (ORPHA:742, very frequent)
- NF1 (neurofibromin 1): 17q11 microdeletion syndrome (ORPHA:97685, frequent)
- UBAC2 (UBA domain containing 2): Behçet disease (ORPHA:117, very frequent)
- CARD14 (caspase recruitment domain family member 14): Pityriasis rubra pilaris (ORPHA:2897, very frequent)
- IL10 (interleukin 10): Behçet disease (ORPHA:117, very frequent)
- CSTA (cystatin A): Acral peeling skin syndrome (ORPHA:263534, occasional)
- STAT3 (signal transducer and activator of transcription 3): Autosomal dominant hyper-IgE syndrome due to STAT3 deficiency (ORPHA:2314, frequent)
- LRP1 (LDL receptor related protein 1): keratosis pilaris atrophicans (OMIM:604093, 4/4)
- TLR4 (toll like receptor 4): Behçet disease (ORPHA:117, very frequent)
- COL7A1 (collagen type VII alpha 1 chain): Dystrophic epidermolysis bullosa pruriginosa (ORPHA:89843, occasional)
- HLA-DPB1 (major histocompatibility complex, class II, DP beta 1): Granulomatosis with polyangiitis (ORPHA:900, frequent)
- IL17F (interleukin 17F): Chronic mucocutaneous candidiasis (ORPHA:1334, frequent)
- NOD2 (nucleotide binding oligomerization domain containing 2): Blau syndrome (ORPHA:90340, very frequent)
- CTLA4 (cytotoxic T-lymphocyte associated protein 4): Granulomatosis with polyangiitis (ORPHA:900, frequent)
- CIB1 (calcium and integrin binding 1): Inherited epidermodysplasia verruciformis (ORPHA:302, very frequent)
- PRTN3 (proteinase 3): Granulomatosis with polyangiitis (ORPHA:900, frequent)
- BRAF (B-Raf proto-oncogene, serine/threonine kinase): Syringocystadenoma papilliferum (ORPHA:840, very frequent)
- FAS (Fas cell surface death receptor): Behçet disease (ORPHA:117, very frequent)
- HLA-B (major histocompatibility complex, class I, B): Behçet disease (ORPHA:117, very frequent)
- IL17RC (interleukin 17 receptor C): Chronic mucocutaneous candidiasis (ORPHA:1334, frequent)
- TRAF3IP2 (TRAF3 interacting protein 2): Chronic mucocutaneous candidiasis (ORPHA:1334, frequent)
- IRF4 (interferon regulatory factor 4): immunodeficiency 131 (OMIM:621097, 1/1)
- IL12A-AS1 (IL12A antisense RNA 1): Behçet disease (ORPHA:117, very frequent)
- KRT5 (keratin 5): Autosomal dominant generalized epidermolysis bullosa simplex, intermediate form (ORPHA:79399, very rare)
- GGCX (gamma-glutamyl carboxylase): Pseudoxanthoma elasticum-like skin manifestations with retinitis pigmentosa (ORPHA:436274, very frequent); Body skin hyperlaxity due to vitamin K-dependent coagulation factor deficiency (ORPHA:91135, very frequent)
- GNAQ (G protein subunit alpha q): Familial multiple nevi flammei (ORPHA:624, frequent)
- GNAS (GNAS complex locus): Progressive osseous heteroplasia (ORPHA:2762, occasional)
- MEFV (MEFV innate immunity regulator, pyrin): Behçet disease (ORPHA:117, very frequent)
- POGLUT1 (protein O-glucosyltransferase 1): Dowling-Degos disease 4 (OMIM:615696)
- CCR1 (C-C motif chemokine receptor 1): Behçet disease (ORPHA:117, very frequent)
- IL23R (interleukin 23 receptor): Behçet disease (ORPHA:117, very frequent)
- PIGA (phosphatidylinositol glycan anchor biosynthesis class A): multiple congenital anomalies-hypotonia-seizures syndrome 2 (OMIM:300868, 1/1)
- KRT14 (keratin 14): Autosomal dominant generalized epidermolysis bullosa simplex, intermediate form (ORPHA:79399, very rare)
- NAGA (alpha-N-acetylgalactosaminidase): Alpha-N-acetylgalactosaminidase deficiency type 2 (ORPHA:79280, very frequent)
- HLA-DPA1 (major histocompatibility complex, class II, DP alpha 1): Granulomatosis with polyangiitis (ORPHA:900, frequent)
- C4A (complement C4A (Chido/Rodgers blood group)): Behçet disease (ORPHA:117, very frequent)
- IL7 (interleukin 7): Inherited epidermodysplasia verruciformis (ORPHA:302, very frequent)
- ERAP1 (endoplasmic reticulum aminopeptidase 1): Behçet disease (ORPHA:117, very frequent)
- MVK (mevalonate kinase): Hyperimmunoglobulinemia D with periodic fever (ORPHA:343, frequent)
- LMNA (lamin A/C): Hutchinson-Gilford progeria syndrome (ORPHA:740, occasional)
- PLEC (plectin): Epidermolysis bullosa simplex with muscular dystrophy (ORPHA:257, frequent)
- ZMPSTE24 (zinc metallopeptidase STE24): Hutchinson-Gilford progeria syndrome (ORPHA:740, occasional)
- PTPN22 (protein tyrosine phosphatase non-receptor type 22): Granulomatosis with polyangiitis (ORPHA:900, frequent)
- SPINK5 (serine peptidase inhibitor Kazal type 5): Netherton syndrome (OMIM:256500, 1/1)
- KLRC4 (killer cell lectin like receptor C4): Behçet disease (ORPHA:117, very frequent)
- CLEC7A (C-type lectin domain containing 7A): Chronic mucocutaneous candidiasis (ORPHA:1334, frequent)
- GJB2 (gap junction protein beta 2): Keratoderma hereditarium mutilans (ORPHA:494, occasional)
- PTEN (phosphatase and tensin homolog): Cowden syndrome (ORPHA:201, very frequent); Lhermitte-Duclos disease (ORPHA:65285, very frequent); Segmental outgrowth-lipomatosis-arteriovenous malformation-epidermal nevus syndrome (ORPHA:137608, very frequent)
- EGFR (epidermal growth factor receptor): inflammatory skin and bowel disease, neonatal, 2 (OMIM:616069, 1/1)
- IL12A (interleukin 12A): Behçet disease (ORPHA:117, very frequent)
- FDXR (ferredoxin reductase): multiple mitochondrial dysfunctions syndrome 9B (OMIM:620887, 1/1)
- IFNGR1 (interferon gamma receptor 1): Behçet disease (ORPHA:117, very frequent)
- ERCC4 (ERCC excision repair 4, endonuclease catalytic subunit): xeroderma pigmentosum group F (OMIM:278760)
- AQP5 (aquaporin 5): Diffuse palmoplantar keratoderma, Bothnian type (ORPHA:2337, frequent)
- SLC17A9 (solute carrier family 17 member 9): porokeratosis 8, disseminated superficial actinic type (OMIM:616063)
- ANTXR2 (ANTXR cell adhesion molecule 2): Juvenile hyaline fibromatosis (ORPHA:2028, very frequent)
- STAT4 (signal transducer and activator of transcription 4): Behçet disease (ORPHA:117, very frequent)
- ECM1 (extracellular matrix protein 1): Lipoid proteinosis (ORPHA:530, very frequent); lipoid proteinosis (OMIM:247100, 7/10)
- GLMN (glomulin): Glomuvenous malformation (ORPHA:83454, occasional)
- TMC8 (transmembrane channel like 8): Inherited epidermodysplasia verruciformis (ORPHA:302, very frequent)
- TMC6 (transmembrane channel like 6): Inherited epidermodysplasia verruciformis (ORPHA:302, very frequent)

Further genes annotated to more specific terms (30):
AAGAB ABCC6 AEBP1 ATP2A2 CCDC91 CFTR COL14A1 COL1A1 COL5A1 COL5A2 DCLRE1C ENPP1 FLNA GJB6 GNA14 HAVCR2 IDH1 IKBKG KIT KRT1 LDHA POFUT1 PSENEN PTPN6 SAT1
THBS2 TNXB XPA XYLT1 XYLT2

Phenotype: Papule
A circumscribed, solid elevation of skin with no visible fluid, varying in size from a pinhead to less than 10mm in diameter at the widest point.
Identifier: HP:0200034
Synonyms: Papules
Parent terms: is a Localized skin lesion
Child terms with annotated genes: Intermittent generalized erythematous papular rash (2); Verrucous papule (4); Hyperpigmented papule (9); Yellow papule (5); Piezogenic pedal papules (7); Skin-colored papule (1); Erythematous papule (13); White papule (1); Hyperkeratotic papule (17)
